Set: PC(22:4(7Z,10Z,13Z,16Z)/20:4(8Z,11Z,14Z,17Z))
Species: Homo sapiens
Database: Harmonizome dataset HMDB Metabolites of Enzymes
Link: http://www.hmdb.ca/metabolites/HMDB08641
Set type: metabolite
Association: protein-metabolite associations by manual literature curation
Measurement: association by literature curation

Genes (77):
PLA2G6, PLD3, PLD1, CEPT1, PLA2G2E, SGMS2, APOA5, PLA2G15, MOGAT2, PLB1, PLD4, ABCB4, LCAT, PLSCR1, ATP8A2, PLSCR3, LPCAT3, SCGB1A1, PLD2, ATP8B4, SGMS1, PTDSS1, PLSCR4, ATP11B, ATP10A,
ATP11A, PITPNA, CLC, PNPLA6, PLA2G4F, PLA2G4B, BDH1, PLA2G5, PLA2G4A, PCYT1A, PEBP4, LYPLA1, PLSCR2, ATP11C, PITPNB, PCYT1B, PLA2G4E, PLA2G12B, PLTP, PLA2G2A, PLA2G3, ATP10B, PLD6, PLSCR5, ATP10D,
PLA2G2F, LRAT, PLCD3, PLA2G4D, PITPNM3, LPCAT2, CHKA, CHPT1, PITPNM2, ATP8B1, PLA2G1B, PLA2G2D, PEMT, LPCAT1, ARFGAP1, PEBP1, LYPLA2, PLA2G12A, ATP8B2, ATP8A1, PLA2G4C, PITPNM1, PCTP, PLA2G2C, PLA2G10,
ATP9A, ATP8B3
